Organism: Homo sapiens
Source: Gene Ontology annotations
Aspect: biological process
Evidence codes: IDA direct assay

Genes annotated directly (1):
- STC1 (stanniocalcin 1): involved in, IDA PMID:16377640

GO term: growth plate cartilage axis specification
The establishment, maintenance and elaboration of the columnar cartilage along the axis of a long bone that contributes to bone growth.
Identifier: GO:0003421
Parent terms: is a axis specification; part of growth plate cartilage morphogenesis
